# aconitate hydratase activity

Organism: Schizosaccharomyces pombe
Source: Gene Ontology annotations
Aspect: molecular function
Evidence codes: IBA biological aspect of ancestor; IEA electronic annotation

Catalysis of the reaction: citrate = isocitrate. The reaction occurs in two steps: (1) citrate = cis-aconitate + H2O, (2) cis-aconitate + H2O = isocitrate. This reaction is the interconversion of citrate and isocitrate via the labile, enzyme-bound intermediate cis-aconitate. Water is removed from one part of the citrate molecule and added back to a different atom to form isocitrate.

Genes annotated directly (2):
- aco1 (aconitate hydratase): enables, IEA; IBA
- aco2 (aconitase/ribosomal domain-containing protein): enables, IEA; IBA

Identifier: GO:0003994
Synonyms: aconitase activity
Parent terms: is a hydro-lyase activity
